microRNA set: NUFIP2
Species: Homo sapiens
Database: miEAA, miRTarBase mature

microRNAs (328):
hsa-miR-27a-3p, hsa-miR-5584-5p, hsa-miR-6893-5p, hsa-miR-7113-5p, hsa-miR-4687-3p, hsa-miR-4524a-3p, hsa-miR-4495, hsa-miR-4802-3p, hsa-miR-892c-5p, hsa-miR-6512-3p, hsa-miR-3173-3p, hsa-miR-6782-5p, hsa-miR-4424, hsa-miR-92a-3p, hsa-miR-520h, hsa-miR-367-3p, hsa-miR-548m, hsa-miR-4657, hsa-miR-30d-3p, hsa-miR-519a-3p, hsa-miR-203a-3p, hsa-miR-3132, hsa-miR-2467-3p, hsa-miR-23a-3p, hsa-miR-1297,
hsa-miR-4433a-5p, hsa-miR-4465, hsa-miR-6737-3p, hsa-miR-5696, hsa-miR-193a-3p, hsa-miR-1321, hsa-miR-8070, hsa-miR-567, hsa-miR-6083, hsa-miR-370-3p, hsa-miR-151a-5p, hsa-miR-338-5p, hsa-miR-590-3p, hsa-miR-4714-3p, hsa-miR-551b-5p, hsa-miR-3606-3p, hsa-miR-221-3p, hsa-miR-580-3p, hsa-miR-548t-5p, hsa-miR-622, hsa-miR-16-5p, hsa-miR-520g-3p, hsa-miR-3924, hsa-miR-4252, hsa-miR-1827,
hsa-miR-4451, hsa-miR-612, hsa-miR-3159, hsa-miR-4753-5p, hsa-miR-106b-5p, hsa-miR-4311, hsa-miR-4460, hsa-miR-3148, hsa-miR-6891-5p, hsa-miR-503-3p, hsa-miR-4521, hsa-miR-4491, hsa-miR-940, hsa-miR-7-1-3p, hsa-miR-490-3p, hsa-miR-3065-5p, hsa-miR-1909-3p, hsa-miR-7856-5p, hsa-miR-4477b, hsa-miR-1252-5p, hsa-miR-6753-5p, hsa-miR-2355-3p, hsa-miR-3074-3p, hsa-miR-6849-3p, hsa-miR-5195-3p,
hsa-miR-561-3p, hsa-miR-409-3p, hsa-miR-942-3p, hsa-miR-4795-3p, hsa-miR-4691-3p, hsa-miR-188-3p, hsa-miR-5100, hsa-miR-103a-3p, hsa-miR-570-3p, hsa-miR-103b, hsa-miR-10b-5p, hsa-miR-6740-5p, hsa-miR-374b-5p, hsa-miR-3689d, hsa-miR-32-5p, hsa-miR-6086, hsa-miR-3120-3p, hsa-miR-25-3p, hsa-miR-6730-5p, hsa-miR-4276, hsa-miR-205-5p, hsa-miR-6880-5p, hsa-miR-3609, hsa-miR-6832-3p, hsa-miR-219b-3p,
hsa-miR-519b-3p, hsa-miR-585-5p, hsa-miR-1277-5p, hsa-miR-6841-5p, hsa-miR-4738-3p, hsa-miR-128-3p, hsa-miR-17-5p, hsa-miR-3187-5p, hsa-miR-552-5p, hsa-miR-429, hsa-miR-656-3p, hsa-miR-4700-3p, hsa-miR-582-5p, hsa-miR-190a-3p, hsa-miR-6799-5p, hsa-miR-6864-3p, hsa-miR-6804-3p, hsa-miR-193b-3p, hsa-miR-3926, hsa-miR-6516-5p, hsa-miR-4781-3p, hsa-miR-3121-3p, hsa-miR-7976, hsa-miR-4653-5p, hsa-miR-362-3p,
hsa-miR-497-5p, hsa-miR-571, hsa-miR-4763-3p, hsa-miR-145-5p, hsa-miR-3646, hsa-miR-3921, hsa-miR-1260a, hsa-miR-299-3p, hsa-miR-7849-3p, hsa-miR-6860, hsa-miR-548ah-5p, hsa-miR-3173-5p, hsa-miR-4301, hsa-miR-524-5p, hsa-miR-6851-5p, hsa-miR-4756-5p, hsa-miR-8084, hsa-miR-363-3p, hsa-miR-335-3p, hsa-miR-93-5p, hsa-miR-375-3p, hsa-miR-544b, hsa-miR-548b-3p, hsa-miR-19b-3p, hsa-miR-6750-5p,
hsa-miR-21-5p, hsa-miR-26b-5p, hsa-miR-1207-5p, hsa-miR-3163, hsa-miR-519d-3p, hsa-miR-186-5p, hsa-miR-3973, hsa-miR-661, hsa-miR-3664-5p, hsa-miR-935, hsa-miR-187-5p, hsa-miR-455-3p, hsa-miR-4441, hsa-miR-30e-3p, hsa-miR-513a-3p, hsa-miR-568, hsa-miR-513c-3p, hsa-miR-8485, hsa-miR-514a-3p, hsa-miR-3677-5p, hsa-miR-636, hsa-miR-377-5p, hsa-miR-6126, hsa-miR-4270, hsa-miR-30a-3p,
hsa-miR-3619-5p, hsa-miR-3145-5p, hsa-miR-101-3p, hsa-miR-4536-5p, hsa-miR-5189-5p, hsa-miR-4433b-5p, hsa-miR-6165, hsa-miR-506-3p, hsa-miR-4520-2-3p, hsa-miR-3145-3p, hsa-miR-4428, hsa-miR-196a-3p, hsa-miR-4714-5p, hsa-miR-200b-3p, hsa-miR-5094, hsa-miR-7112-3p, hsa-miR-140-3p, hsa-miR-4684-3p, hsa-miR-3622b-3p, hsa-miR-19a-3p, hsa-miR-6722-3p, hsa-miR-124-3p, hsa-miR-23c, hsa-miR-138-1-3p, hsa-miR-6807-5p,
hsa-miR-200c-3p, hsa-miR-224-5p, hsa-miR-6507-3p, hsa-miR-4711-5p, hsa-miR-6822-5p, hsa-miR-4516, hsa-miR-20a-5p, hsa-miR-1225-5p, hsa-miR-130a-5p, hsa-miR-4682, hsa-miR-6739-3p, hsa-miR-4727-3p, hsa-miR-641, hsa-miR-205-3p, hsa-miR-3942-3p, hsa-miR-92b-3p, hsa-miR-1229-5p, hsa-miR-651-3p, hsa-miR-5682, hsa-miR-539-5p, hsa-miR-15b-5p, hsa-miR-218-5p, hsa-miR-6838-3p, hsa-miR-194-3p, hsa-miR-4646-3p,
hsa-miR-329-3p, hsa-miR-15a-5p, hsa-miR-26a-5p, hsa-miR-365b-3p, hsa-miR-874-3p, hsa-miR-595, hsa-miR-4436a, hsa-miR-484, hsa-miR-5703, hsa-miR-410-3p, hsa-miR-4739, hsa-miR-489-3p, hsa-miR-34a-5p, hsa-miR-4729, hsa-miR-744-5p, hsa-miR-4732-5p, hsa-miR-182-5p, hsa-miR-302f, hsa-miR-7157-3p, hsa-miR-4649-3p, hsa-miR-126-5p, hsa-miR-30a-5p, hsa-miR-342-5p, hsa-miR-6838-5p, hsa-miR-340-5p,
hsa-miR-424-5p, hsa-miR-514b-3p, hsa-miR-183-5p, hsa-miR-197-5p, hsa-miR-761, hsa-miR-4524b-5p, hsa-miR-3162-5p, hsa-miR-5000-3p, hsa-miR-146b-3p, hsa-miR-135b-5p, hsa-miR-552-3p, hsa-miR-508-5p, hsa-miR-766-3p, hsa-miR-3928-3p, hsa-miR-125a-3p, hsa-miR-4524a-5p, hsa-miR-6754-5p, hsa-miR-1285-3p, hsa-miR-548az-5p, hsa-miR-23b-3p, hsa-miR-27b-3p, hsa-miR-1914-5p, hsa-miR-6720-5p, hsa-miR-4639-3p, hsa-miR-6864-5p,
hsa-miR-1250-3p, hsa-miR-455-5p, hsa-miR-4275, hsa-miR-6893-3p, hsa-miR-365a-3p, hsa-miR-3149, hsa-miR-7-2-3p, hsa-miR-374a-5p, hsa-miR-503-5p, hsa-miR-5008-3p, hsa-miR-195-5p, hsa-miR-1288-5p, hsa-miR-649, hsa-miR-7974, hsa-miR-7847-3p, hsa-miR-138-2-3p, hsa-miR-513a-5p, hsa-miR-520d-5p, hsa-miR-526b-3p, hsa-miR-5680, hsa-miR-1244, hsa-miR-519c-3p, hsa-miR-1260b, hsa-miR-9500, hsa-miR-5693,
hsa-miR-6871-3p, hsa-miR-3622a-3p, hsa-miR-3617-5p, hsa-miR-4434, hsa-miR-3672, hsa-miR-33b-5p, hsa-miR-5579-5p, hsa-miR-939-3p, hsa-miR-4531, hsa-miR-4679, hsa-miR-6808-5p, hsa-miR-8055, hsa-miR-7151-3p, hsa-miR-5011-5p, hsa-miR-135a-5p, hsa-miR-4704-3p, hsa-miR-33a-5p, hsa-miR-6882-5p, hsa-miR-106a-5p, hsa-miR-214-3p, hsa-miR-186-3p, hsa-miR-646, hsa-miR-514a-5p, hsa-miR-6799-3p, hsa-miR-4520-3p,
hsa-miR-20b-5p, hsa-miR-3156-3p, hsa-miR-219a-1-3p
